# protein-phosphocysteine-glucosamine phosphotransferase system transporter activity

Organism: Escherichia coli K-12
Source: Gene Ontology annotations
Aspect: molecular function
Evidence codes: EXP inferred from experiment

Catalysis of the PEP-dependent, phosphoryl transfer-driven transport of substances across a membrane. The transport happens by catalysis of the reaction: protein S-phosphocysteine + glucosamine (out) = protein cysteine + glucosamine-6-phosphate (in).

Genes annotated directly (1):
- nagE (N-acetylglucosamine-specific PTS enzyme IIABC component): enables, EXP PMID:6450313

Identifier: GO:0090587
Parent terms: is a protein-phosphocysteine-sugar phosphotransferase activity
